# PMC1924866__F6

Organism: Homo sapiens
Source: Harmonizome dataset PFOCR Pathway Figure Associations 2023
Set type: pathway

Striped view of multiple data types (Pathway Figure Optical Character Recognition, )

Genes (26):
- CETP (cholesteryl ester transfer protein)
- ADRA2B (adrenoceptor alpha 2B)
- HRH1 (histamine receptor H1)
- ADRA1B (adrenoceptor alpha 1B)
- ADRA1D (adrenoceptor alpha 1D)
- ADRA2C (adrenoceptor alpha 2C)
- HRH2 (histamine receptor H2)
- ADRA1A (adrenoceptor alpha 1A)
- ADRB2 (adrenoceptor beta 2)
- ADRA2A (adrenoceptor alpha 2A)
- LRP1 (LDL receptor related protein 1)
- APOC2 (apolipoprotein C2)
- MET (MET proto-oncogene, receptor tyrosine kinase)
- FBP1 (fructose-bisphosphatase 1)
- APOE (apolipoprotein E)
- HMGCR (3-hydroxy-3-methylglutaryl-CoA reductase)
- LDLR (low density lipoprotein receptor)
- LPL (lipoprotein lipase)
- PON3 (paraoxonase 3)
- SCARB1 (scavenger receptor class B member 1)
- PON2 (paraoxonase 2)
- ADRB1 (adrenoceptor beta 1)
- ADRB3 (adrenoceptor beta 3)
- LIPC (lipase C, hepatic type)
- APOC1 (apolipoprotein C1)
- DGAT1 (diacylglycerol O-acyltransferase 1)

Study: PMC1924866
Link: https://pfocr.wikipathways.org/figures/PMC1924866__F6.html
